Eastern equine encephalitis virus (STRAIN VA33[TEN BROECK]): curated Gene Ontology annotations
Source: UniProt-GOA
Evidence codes: ISS sequence or structural similarity

symbiont-mediated suppression of host toll-like receptor signaling pathway (biological process, GO:0039722)
- P27284 (Structural polyprotein): involved in, ISS

host cell cytoplasm (cellular component, GO:0030430)
- P27284: located in, ISS

host cell nucleus (cellular component, GO:0042025)
- P27284: located in, ISS

host cell plasma membrane (cellular component, GO:0020002)
- P27284: located in, ISS

virion membrane (cellular component, GO:0055036)
- P27284: located in, ISS
